# AM-38

Organism: Homo sapiens
Source: Harmonizome dataset COSMIC Cell Line Gene Mutation Profiles
Set type: cell line
Association: gene-cell line associations by mutation of gene in cell line
Measurement: gene mutation by data aggregation

Genes (570):
UAP1L1, GUCY1B1, MUC4, MAP4, KCND3, INCENP, PTPRH, ADGRL3, TLL2, DSEL, SLC4A9, PLA2G4D, CD180, PZP, TFAP2B, TIAM2, YDJC, CLNK, SAA1, SLC27A6, TBX5, ZBTB2, LARP1, AHNAK2, DHRS9,
VRK2, COL6A3, MAST1, SYVN1, ZNF609, TM2D1, RPP38, STON1-GTF2A1L, CDH13, BRF1, ZNF33A, PDLIM7, PRDM13, HYDIN, ABHD16A, DHRS7, CUBN, ADAM10, ACTL6B, IQCJ-SCHIP1, ADPRS, RALGPS1, MRPL24, IKZF2, HLTF,
IL17D, CD28, CERK, EFR3B, SLCO1C1, CLDN10, ZNF844, ZNF326, ZNF93, MUC16, HAO1, VSX2, NXPE4, DAGLB, SLC38A7, VANGL2, AASS, PCDHB2, PPP2R5D, PPP6R3, STOX2, ZNF552, DAB1, POGLUT2, EPHA2,
MST1, ZHX2, SLC35B2, SRGAP3, STC2, PKP4, CCDC12, CCDC191, FSIP1, LRRC37A2, AURKC, ESCO1, CT45A1, CACNA1S, ADGRE5, PDE11A, MYOF, SLC4A1AP, SRRM4, NCAM2, GRK6, KCNJ5, COPS8, PKHD1, ANKRD52,
KCNH5, NIFK, ADCY7, CCDC88C, CACNA1I, CHL1, FRG2C, SH2D3C, GREB1L, COBLL1, TLR9, NBPF20, EIPR1, CMTM1, ADAMTSL2, DSE, BCL9L, PHACTR1, POMT2, COL8A1, KPTN, SLC8A3, ZFHX4, PARN, ZNF470,
MCOLN1, OLFML2A, WASH4P, MRPL3, KCTD20, MMP25, SHPRH, TENM1, EFCAB3, KCNU1, BRAF, GUCY2C, FBXO36, GRIK3, SYT15, POPDC2, RAPGEF6, PYCR3, ARHGAP33, ZBTB7C, PDPR, KBTBD3, FCGR2A, ZNF721, VANGL1,
PRKDC, GLT1D1, ADAMTS16, ACADS, DDX52, PTOV1, ZNF451, EXOC4, FAM151A, BCR, BSPRY, ESRRG, ATXN3, PCDHAC2, TRAF4, SERPINB1, ACVR2A, OR13A1, CSMD2, MUC17, SALL4, HMCN1, MUC5B, DLL3, ZNF252P,
MAF, OR10A7, MYO10, ADCY2, RTN4RL2, XKR3, CHN1, PHF6, KCNT1, RPL13A, BANP, PXDNL, ITIH6, PITX3, KRT75, ARHGEF16, KIAA0319L, MLXIPL, SYTL2, KALRN, RTN3, MYO1A, MACF1, SLITRK3, INSC,
PXDN, NOL9, NIBAN2, OR4A15, CORO7, VWA3A, SPATA31F1, PRAMEF2, AGPAT5, HRNR, KMT2C, MSH3, ZRANB3, SIPA1L3, LTF, TGFB2, LMAN2, FRMD6, ABI3, PAK6, SLIT2, BCL11B, HLA-C, SUPT4H1, TRAM2,
PEPD, RGPD3, CFAP44, PRDM2, IGSF10, ILDR2, IFT52, UBR1, GLP2R, GLI3, PRX, KCNC4, NUMA1, BTRC, LDHC, DIDO1, TSSK3, ZFHX3, RD3, KRTAP10-6, ARMC5, TIMM8B, ATXN7L3, CDH18, GGT2P,
EPSTI1, SNX18, MPC1, GAK, ZNF664, FAM131C, OBSCN, SPRN, LY9, SPZ1, NEU2, ZDBF2, ABCA9, HCFC2, ZFAND4, PHF1, MYL6B, CHIA, GMPS, MMP15, FCRL3, RAVER1, ZNF793, VNN2, SPTA1,
DIAPH2, PKD1, TMEM8B, RBMXL2, LRRC41, USP37, UBAC2, PRAM1, ELN, TMEM225, GRIP2, GON4L, COL28A1, CROCC, CCNY, ITM2A, ARNT2, FCRLB, CYP2B6, TREH, TCF7, CAMK2D, LAT, TCTN2, RRM2,
OR2T2, HMGA1, GDAP1, MACC1, IQSEC1, LHX4, PALB2, SEMA3F, TMC6, LONRF2, TCF25, RPS6KB1, ALDH1A3, CPNE7, OR5I1, PTGR1, BCORL1, PKP3, ZNF37A, SFI1, ZSCAN29, VPS11, RBM12B, MIS18BP1, NCF4,
IL27RA, FMO6P, SLC68A1, HELB, FOXI2, KRT25, ZNF317, SCN1A, CEBPG, MFSD11, TUFT1, ZNF500, CRYGA, OR9G1, ECD, EP400, HBA2, PC, NT5C1B, ALK, PNPT1, SULT2B1, KIF17, CACNA1G, ANO7,
H2AJ, MAP10, SCHIP1, CPPED1, SATL1, ITPRIP, H2AX, HEATR5A, OTUD4, SLC22A16, ZNF827, SORL1, ATP5PB, ROBO2, ARFGAP2, IGFBP3, RAB11A, NEB, VWDE, ITGA2, ENPP6, TNPO3, SFTPA1, SIPA1, ARMC7,
KCTD16, STXBP5, PLEC, DPYSL4, ITPR1, CHD5, OR51H1, CNTN3, FCGBP, UNKL, ZNF484, KTN1, ANKRD36C, DNTT, LAIR1, SHISA3, RPP14, REM1, ZBTB45, NFRKB, ZNF518B, GOLGA4, NAALADL2, IDH2, BAIAP3,
DHX58, ATP10A, STAG3, NIN, SRSF1, LOXL2, SEZ6, MKI67, ACLY, COL5A2, CRISP1, FGD2, KIT, LONP1, ADAM2, VWF, ETNK1, SOX30, FCHO1, ANXA6, TEX11, FGD6, KRTAP5-3, NOTCH2NLA, SERPINB9,
TMPRSS5, TFAP2D, OBSL1, ARHGDIB, PRRC2A, HHATL, RPS6KB2, KCTD13, CAST, DROSHA, PADI4, DOCK1, HLA-DQB1, ZNF99, ITGAV, KIF1C, BCLAF1, TCHH, RGP1, MSGN1, OR51Q1, USP44, KBTBD8, STARD8, ADGB,
CTU2, CACNA1C, PTCH2, ACOT4, PHACTR2, STK32B, NEK4, USP26, ROBO3, CEP70, INTS11, BRWD1, BCKDHA, PPP1R12B, TMPRSS11B, MYO18B, RRAS2, DNAH10, GDPD2, PSME4, WDR97, CLTC, FOXN3, NMUR2, ZNF44,
MGAM, SLC25A23, ZNF189, ITFG1, DIP2C, ALOX15, CFAP46, CPLX1, STON1, ANKRD13C, ABHD11, CDHR1, INO80B, FANCM, CUX1, OOEP, CCNT1, ASTL, CNTNAP4, FBLN2, SYNJ2, HSF2, IL10, RADIL, ALPK1,
FNDC1, MUC19, PRR14L, SRFBP1, ASIC4, STRIP1, EPHA6, RBM14, CTBS, ZCWPW2, TM4SF4, ZC3H4, TTN, COL4A2, ANKRD18A, ZNF836, SLCO1B7, MRPL22, BEND5, ATG2A, EMID1, ARRDC4, CENPE, TMEM131, KIF21B,
ATAD5, FOXD2, EGR3, GRID2, PKD1L1, ZNF747, GPR78, KRT9, MUC5AC, PNKP, RTBDN, TGIF2LY, SCAF4, AIFM3, TTC29, PDIA5, SETD2, SLC25A32, G6PC2, TRIO, CCDC150, DCHS1, ACER1, IGSF3, TMEM121B,
NCR1, MAP3K20, ZNF292, IRF1, USP40, RRP12, LGMN, PDLIM3, ZNF28, FOXJ3, KCNH8, FAM234A, SNTG1, DDB1, PIK3C2G, KCNJ15, ZNF140, CFLAR, HS6ST1, ZC2HC1C
